succinyl-CoA catabolic process
Mus musculus, Gene Ontology annotations

The chemical reactions and pathways resulting in the breakdown of succinyl-CoA.

Identifier: GO:1901289
Synonyms: succinyl-CoA breakdown; succinyl-CoA catabolism; succinyl-CoA degradation
Parent terms: is a succinyl-CoA metabolic process; is a sulfur compound catabolic process; is a purine-containing compound catabolic process; is a nucleoside phosphate catabolic process
Aspect: biological process
Evidence codes: IDA direct assay

Genes annotated directly (3):
- Nudt7 (nudix hydrolase 7): involved in, IDA PMID:29378847
- Nudt8 (nudix hydrolase 8): involved in, IDA PMID:31004344
- Nudt19 (nudix hydrolase 19): involved in, IDA PMID:29378847
